cellular response to interferon-beta
Mus musculus, miEAA, miRPathDB GO Biological process mature

microRNAs (2):
mmu-miR-1943-5p mmu-miR-369-5p
